skeletal muscle organ development
Danio rerio, ZFIN single-gene phenotypes, by affected structure or process

The progression of a skeletal muscle organ over time from its initial formation to its mature state. A skeletal muscle organ includes the skeletal muscle tissue and its associated connective tissue.

Identifier: GO:0060538
Parent terms: is a muscle organ development
Child terms with annotated genes: somitomeric trunk muscle development (1); skeletal muscle tissue development (69); muscle attachment (11)
Aspect: biological process

Genes whose perturbation gives this phenotype (3):
- apobec2a (apolipoprotein B mRNA editing enzyme catalytic subunit 2a): (process quality) AB + MO2-apobec2a ZDB-PUB-100511-4
- apobec2b (apolipoprotein B mRNA editing enzyme catalytic subunit 2b): (process quality) AB + MO1-apobec2b ZDB-PUB-100511-4
- unc45b (unc-45 myosin chaperone B): (process quality) unc45b<sb60/sb60>; zf13Tg (AB) ZDB-PUB-100511-4

Further genes annotated to more specific terms (76):
- artnb (artemin b)
- atoh8 (atonal bHLH transcription factor 8)
- boc (BOC cell adhesion associated, oncogene regulated)
- buf
- cert1a (ceramide transporter 1a)
- col22a1 (collagen, type XXII, alpha 1)
- ctcf (CCCTC-binding factor (zinc finger protein))
- cxcr4a (C-X-C motif chemokine receptor 4a)
- dag1 (dystroglycan 1)
- dld (deltaD)
- dmd (dystrophin)
- dus
- edn1 (endothelin 1)
- f11r.1 (F11 receptor, tandem duplicate 1)
- fapz
- fub
- gfra3 (GDNF family receptor alpha 3)
- gli2a (GLI family zinc finger 2a)
- hem
- hmgcra (3-hydroxy-3-methylglutaryl-CoA reductase a)
- hspg2 (heparan sulfate proteoglycan 2)
- ilk (integrin linked kinase)
- inpp5ka (inositol polyphosphate-5-phosphatase Ka)
- itga7 (integrin subunit alpha 7)
- lama2 (laminin subunit alpha 2)
- lamb1a (laminin subunit beta 1a)
- lamb2 (laminin subunit beta 2)
- lamc1 (laminin subunit gamma 1)
- lnc.lemp (lncRNA encoded micropeptide)
- lrpprc (leucine-rich pentatricopeptide repeat containing)
- mah
- marcksa (myristoylated alanine-rich protein kinase C substrate a)
- msc (musculin (activated B-cell factor-1))
- mymk (myomaker, myoblast fusion factor)
- myo18b (myosin XVIIIB)
- myod1 (myogenic differentiation 1)
- myog (myogenin)
- nfixa (nuclear factor I/Xa)
- npas4l (neuronal PAS domain protein 4 like)
- nphs1 (NPHS1 adhesion molecule, nephrin)
- nup210 (nucleoporin 210)
- parvb (parvin, beta)
- pax3b (paired box 3b)
- pdlim7 (PDZ and LIM domain 7)
- popdc2 (popeye domain cAMP effector 2)
- ppargc1a (peroxisome proliferator-activated receptor gamma, coactivator 1 alpha)
- prdm1a (PR domain containing 1a, with ZNF domain)
- qkia (QKI, KH domain containing, RNA binding a)
- ret (ret proto-oncogene receptor tyrosine kinase)
- rnf2 (ring finger protein 2)
- selenon (selenoprotein N)
- shha (sonic hedgehog signaling molecule a)
- si:ch211-185a18.2 (si:ch211-185a18.2)
- sil1 (SIL1 nucleotide exchange factor)
- six1b (SIX homeobox 1b)
- sky
- slp
- slw
- smad4a (SMAD family member 4a)
- smo (smoothened, frizzled class receptor)
- smyd2a (SET and MYND domain containing 2a)
- sne
- tbx6 (T-box transcription factor 6)
- tcf21 (transcription factor 21)
- tgfbi (transforming growth factor, beta-induced)
- tm4sf5 (transmembrane 4 L six family member 5)
- ttn.2 (titin, tandem duplicate 2)
- tur
- unm_tb222c
- unm_te252
- unm_tg248c
- unm_tj254
- unm_tm271b
- unm_tt254b
- unm_tu254
- washc4 (WASH complex subunit 4)
